Hearing impairment (part 1 of 3)
Homo sapiens, Human Phenotype Ontology gene annotations

A decreased magnitude of the sensory perception of sound.

Identifier: HP:0000365
Synonyms: Deafness; Hearing defect; Hypacusis
Parent terms: is a Hearing abnormality
Child terms with annotated genes: Conductive hearing impairment (411); Sensorineural hearing impairment (1011); Progressive hearing impairment (62); High-frequency hearing impairment (8); Unilateral deafness (4); Aminoglycoside-induced hearing loss (1); Mild hearing impairment (8); Severe hearing impairment (15); Profound hearing impairment (15)
Further genes annotated only to more specific terms: 824

Genes with this phenotype in their diseases (825):
- TBL1XR1: Pierpont syndrome (OMIM:602342, 5/5); Pierpont syndrome (ORPHA:487825, frequent)
- MT-ATP6: NARP syndrome (ORPHA:644, frequent)
- ZNF408 (zinc finger protein 408): Familial exudative vitreoretinopathy (ORPHA:891, occasional)
- DCAF17: Woodhouse-Sakati syndrome (OMIM:241080, 4/7)
- SRPX2: Bilateral perisylvian polymicrogyria (ORPHA:98889, occasional)
- ERCC3: Xeroderma pigmentosum (ORPHA:910, occasional); Xeroderma pigmentosum-Cockayne syndrome complex (ORPHA:220295, very frequent)
- GRM7: neurodevelopmental disorder with seizures, hypotonia, and brain imaging abnormalities (OMIM:618922, 2/11)
- NDP: Familial exudative vitreoretinopathy (ORPHA:891, occasional)
- RNU12: Craniosynostosis-anal anomalies-porokeratosis syndrome (ORPHA:85199, frequent)
- ERCC8: Cockayne syndrome type 1 (ORPHA:90321, very frequent); Cockayne syndrome type 2 (ORPHA:90322, occasional)
- EDNRB: Waardenburg-Shah syndrome (ORPHA:897, very frequent); Waardenburg syndrome type 2 (ORPHA:895, very frequent); ABCD syndrome (OMIM:600501, 1/1)
- ARID1A: Coffin-Siris syndrome (ORPHA:1465, frequent); intellectual disability, autosomal dominant 14 (OMIM:614607, 1/3)
- CHN1: Duane retraction syndrome (ORPHA:233, occasional)
- MCIDAS: Primary ciliary dyskinesia (ORPHA:244, occasional)
- SON: ZTTK syndrome (ORPHA:500150, occasional)
- FMR1: fragile X-associated tremor/ataxia syndrome (OMIM:300623)
- CNTNAP1: congenital hypomyelinating neuropathy 3 (OMIM:618186)
- FSHR: 46,XX gonadal dysgenesis (ORPHA:243, occasional)
- NSD2 (nuclear receptor binding SET domain protein 2): Wolf-Hirschhorn syndrome (ORPHA:280, frequent)
- ARID2: Coffin-Siris syndrome 6 (OMIM:617808, 1/3); Coffin-Siris syndrome (ORPHA:1465, frequent)
- PCLO: pontocerebellar hypoplasia type 3 (OMIM:608027)
- RNASEH1: Adult-onset chronic progressive external ophthalmoplegia with mitochondrial myopathy (ORPHA:329336, frequent)
- BRAF: Craniopharyngioma (ORPHA:54595, occasional); cardiofaciocutaneous syndrome 1 (OMIM:115150, 3/15); Noonan syndrome 1 (OMIM:163950, 2/17)
- OPA3: optic atrophy 3 (OMIM:165300, 5/14)
- COQ6 (coenzyme Q6, monooxygenase): Full schwannomatosis (ORPHA:93921, occasional)
- OTUD5: multiple congenital anomalies-neurodevelopmental syndrome, X-linked (OMIM:301056, 2/10)
- HSPB8: myopathy, myofibrillar, 13, with rimmed vacuoles (OMIM:621078, 1/1)
- CTBP1: Wolf-Hirschhorn syndrome (ORPHA:280, frequent)
- HSPD1: Autosomal dominant spastic paraplegia type 13 (ORPHA:100994, very rare)
- BBS1: Bardet-Biedl syndrome 1 (OMIM:209900); Bardet-Biedl syndrome (ORPHA:110, occasional)
- BNC1: 46,XX gonadal dysgenesis (ORPHA:243, occasional)
- LRAT: Leber congenital amaurosis (ORPHA:65, occasional)
- PLCB4: Auriculocondylar syndrome (ORPHA:137888, occasional); auriculocondylar syndrome 2 (OMIM:614669, 4/19)
- CERT1: intellectual disability, autosomal dominant 34 (OMIM:616351, 1/3)
- SDHC: Carney-Stratakis syndrome (ORPHA:97286, frequent)
- BCS1L: GRACILE syndrome (ORPHA:53693, very frequent); mitochondrial complex III deficiency nuclear type 1 (OMIM:124000, occasional)
- XPA: Xeroderma pigmentosum (ORPHA:910, occasional)
- STUB1: Autosomal recessive cerebellar ataxia due to STUB1 deficiency (ORPHA:412057, occasional)
- SPRED1: Legius syndrome (ORPHA:137605, very rare)
- APC: Cenani-Lenz syndrome (ORPHA:3258, occasional)
- TTC8: Bardet-Biedl syndrome (ORPHA:110, occasional)
- UGT1A1: Crigler-Najjar syndrome type 1 (ORPHA:79234, occasional)
- ODAD4: Primary ciliary dyskinesia (ORPHA:244, occasional)
- THOC6: THOC6-related developmental delay-microcephaly-facial dysmorphism syndrome (ORPHA:363444, occasional)
- ODAD2: Primary ciliary dyskinesia (ORPHA:244, occasional)
- GPRASP2: X-linked external auditory canal atresia-dilated internal auditory canal-facial dysmorphism syndrome (OMIM:301018, 6/6)
- TXNL4A: choanal atresia-hearing loss-cardiac defects-craniofacial dysmorphism syndrome (OMIM:608572, 10/14)
- EPG5: neurodevelopmental disorder with parkinsonism or other movement abnormalities (OMIM:621506, 4/5)
- DNAJB13: Primary ciliary dyskinesia (ORPHA:244, occasional)
- MITF: Waardenburg-Shah syndrome (ORPHA:897, very frequent); Tietz syndrome (ORPHA:42665, very frequent); Waardenburg syndrome type 2 (ORPHA:895, very frequent)
- TTR: amyloidosis, hereditary systemic 1 (OMIM:105210)
- FDXR (ferredoxin reductase): multiple mitochondrial dysfunctions syndrome 9B (OMIM:620887, 6/10); auditory neuropathy-optic atrophy syndrome (OMIM:617717, 8/8)
- PCDH15: Usher syndrome type 1D (OMIM:601067)
- NF2: Full schwannomatosis (ORPHA:93921, occasional); NF2-related schwannomatosis (OMIM:101000, 68/183)
- TFAP2B: Char syndrome (ORPHA:46627, occasional)
- PSMC3IP: 46,XX gonadal dysgenesis (ORPHA:243, occasional)
- TBC1D24: autosomal recessive nonsyndromic hearing loss 86 (OMIM:614617, 11/11); DOORS syndrome (OMIM:220500)
- DNAAF2: Primary ciliary dyskinesia (ORPHA:244, occasional)
- LRRC32: cleft palate, proliferative retinopathy, and developmental delay (OMIM:619074, 2/3)
- ALOX12B (arachidonate 12-lipoxygenase, 12R type): Congenital ichthyosiform erythroderma (ORPHA:79394, frequent)
- FIG4: Yunis-Varon syndrome (ORPHA:3472, occasional); Bilateral parasagittal parieto-occipital polymicrogyria (ORPHA:208441, occasional)
- GJA1: Oculodentodigital dysplasia (ORPHA:2710, occasional); Erythrokeratodermia variabilis (ORPHA:317, occasional)
- ITM2B: ITM2B-related cerebral amyloid angiopathy 2 (OMIM:117300)
- COQ4 (coenzyme Q4): neonatal encephalomyopathy-cardiomyopathy-respiratory distress syndrome (OMIM:616276, 10/14)
- GALNS: mucopolysaccharidosis type 4A (OMIM:253000)
- BCAP31: Severe motor and intellectual disabilities-sensorineural deafness-dystonia syndrome (ORPHA:369939, very frequent)
- HARS1: Usher syndrome type 3B (OMIM:614504, 3/3)
- PAX7 (paired box 7): myopathy, congenital, progressive, with scoliosis (OMIM:618578, 1/5)
- DONSON: Meier-Gorlin syndrome 10 (OMIM:621528, 1/1)
- ROR2: Autosomal recessive Robinow syndrome (ORPHA:1507, frequent); autosomal recessive Robinow syndrome (OMIM:268310, 3/22)
- CDC45: Meier-Gorlin syndrome 7 (OMIM:617063, 1/15); Ear-patella-short stature syndrome (ORPHA:2554, occasional)
- SPOP: neurodevelopmental disorder with microcephaly and dysmorphic facies (OMIM:618828, 2/2)
- SMARCC2: Coffin-Siris syndrome (ORPHA:1465, frequent)
- QRSL1 (glutaminyl-tRNA amidotransferase subunit QRSL1): combined oxidative phosphorylation deficiency 40 (OMIM:618835, 1/1)
- TERC: Dyskeratosis congenita (ORPHA:1775, occasional)
- EBP: X-linked chondrodysplasia punctata 2 (OMIM:302960, 1/8)
- SCLT1: Bardet-Biedl syndrome (ORPHA:110, occasional)
- CCNO: Primary ciliary dyskinesia (ORPHA:244, occasional)
- DNAAF3: primary ciliary dyskinesia 2 (OMIM:606763, occasional); Primary ciliary dyskinesia (ORPHA:244, occasional)
- ASPM: microcephaly 5, primary, autosomal recessive (OMIM:608716, occasional)
- SMARCA4: Coffin-Siris syndrome (ORPHA:1465, frequent); (OMIM:620792, 7/7); intellectual disability, autosomal dominant 16 (OMIM:614609, 4/12)
- CEACAM3: Cystic fibrosis (ORPHA:586, very rare)
- PMP22: Charcot-Marie-Tooth disease type 1A (OMIM:118220)
- PEX3: Infantile Refsum disease (ORPHA:772, frequent)
- GALC: Late-infantile/juvenile Krabbe disease (ORPHA:206443, frequent); Infantile Krabbe disease (ORPHA:206436, occasional); Krabbe disease (OMIM:245200)
- SURF1: Charcot-Marie-Tooth disease type 4K (OMIM:616684)
- NAGLU: mucopolysaccharidosis type 3B (OMIM:252920)
- PIK3CA: Cowden syndrome 5 (OMIM:615108)
- CEP57: Mosaic variegated aneuploidy syndrome (ORPHA:1052, occasional); mosaic variegated aneuploidy syndrome 2 (OMIM:614114, 2/5)
- NR4A2: Autosomal dominant dopa-responsive dystonia (ORPHA:98808, frequent)
- FANCI: Fanconi anemia (ORPHA:84, occasional); Fanconi anemia complementation group I (OMIM:609053, 3/3)
- PALB2: Fanconi anemia (ORPHA:84, occasional)
- PIGB: developmental and epileptic encephalopathy, 80 (OMIM:618580, 7/14)
- RAB3GAP2: Autosomal recessive spastic paraplegia type 69 (ORPHA:401830, frequent)
- FANCL (FA complementation group L): Fanconi anemia (ORPHA:84, occasional)
- UFM1: leukodystrophy, hypomyelinating, 14 (OMIM:617899, very rare)
- HGSNAT: mucopolysaccharidosis type 3C (OMIM:252930, 5/11)
- SOX9 (SRY-box transcription factor 9): Campomelic dysplasia (ORPHA:140, occasional); campomelic dysplasia (OMIM:114290)
- SRY: 45,X/46,XY mixed gonadal dysgenesis (ORPHA:1772, occasional)
- OFD1: orofaciodigital syndrome I (OMIM:311200); Orofaciodigital syndrome type 1 (ORPHA:2750, occasional); Primary ciliary dyskinesia (ORPHA:244, occasional)
- ODAD1: Primary ciliary dyskinesia (ORPHA:244, occasional)
- NMNAT1: Leber congenital amaurosis (ORPHA:65, occasional)
- GCLC: Cystic fibrosis (ORPHA:586, very rare)
- GRXCR1: autosomal recessive nonsyndromic hearing loss 25 (OMIM:613285, 10/10)
- FAT4: Hennekam lymphangiectasia-lymphedema syndrome 2 (OMIM:616006, 2/9); van Maldergem syndrome 2 (OMIM:615546, 3/3)
- LAMB1: cobblestone lissencephaly without muscular or ocular involvement (OMIM:615191, occasional)
- PRDM5: brittle cornea syndrome 2 (OMIM:614170, 8/8); Brittle cornea syndrome (ORPHA:90354, frequent)
- SPINK5: Netherton syndrome (OMIM:256500, 1/1)
- IQCB1: Leber congenital amaurosis (ORPHA:65, occasional)
- BMP15: 46,XX gonadal dysgenesis (ORPHA:243, occasional)
- AFF4: cognitive impairment - coarse facies - heart defects - obesity - pulmonary involvement - short stature - skeletal dysplasia syndrome (OMIM:616368, 1/3); Cognitive impairment-coarse facies-heart defects-obesity-pulmonary involvement-short stature-skeletal dysplasia syndrome (ORPHA:444077, frequent)
- GSTM3 (glutathione S-transferase mu 3): Cystic fibrosis (ORPHA:586, very rare)
- EDN1 (endothelin 1): Auriculocondylar syndrome (ORPHA:137888, occasional)
- ALAD: Porphyria due to ALA dehydratase deficiency (ORPHA:100924, occasional)
- ZNF526: Dentici-Novelli neurodevelopmental syndrome (OMIM:619877, 2/5)
- STAG2: Holoprosencephaly 13, X-linked (OMIM:301043, 3/12)
- TKT: Transketolase deficiency (ORPHA:488618, occasional)
- REL: 2p15p16.1 microdeletion syndrome (ORPHA:261349, occasional)
- THRB: thyroid hormone resistance, generalized, autosomal recessive (OMIM:274300)
- MEOX1: Isolated Klippel-Feil syndrome (ORPHA:2345, frequent)
- NAA10: Microphthalmia, Lenz type (ORPHA:568, occasional); microphthalmia, syndromic 1 (OMIM:309800)
- AMMECR1: Alport syndrome-intellectual disability-midface hypoplasia-elliptocytosis syndrome (ORPHA:86818, frequent)
- KRT5: epidermolysis bullosa simplex 2d, generalized, intermediate or severe, autosomal recessive (OMIM:619599, 1/1)
- APC2: Sotos syndrome (ORPHA:821, frequent)
- VPS37A: Autosomal recessive spastic paraplegia type 53 (ORPHA:319199, occasional)
- HLA-DRB1: Giant cell arteritis (ORPHA:397, occasional)
- PDSS1: deafness-encephaloneuropathy-obesity-valvulopathy syndrome (OMIM:614651, 2/2)
- RREB1: 22q11.2 deletion syndrome (ORPHA:567, frequent)
- CLDN14 (claudin 14): autosomal recessive nonsyndromic hearing loss 29 (OMIM:614035)
- ABCD1: adrenoleukodystrophy (OMIM:300100); X-linked cerebral adrenoleukodystrophy (ORPHA:139396, occasional)
- NME5: Primary ciliary dyskinesia (ORPHA:244, occasional)
- PLP1 (proteolipid protein 1): Pelizaeus-Merzbacher spectrum disorder (OMIM:312080, occasional)
- PSMC1: neurodevelopmental disorder with poor growth, spastic tetraplegia, and hearing loss (OMIM:620071, 3/3)
- TBX15: pelviscapular dysplasia (OMIM:260660, 2/2); Pelviscapular dysplasia (ORPHA:93333, frequent)
- NSDHL: CHILD syndrome (OMIM:308050, occasional)
- FIGLA: 46,XX gonadal dysgenesis (ORPHA:243, occasional)
- ANAPC7: Ferguson-Bonni neurodevelopmental syndrome (OMIM:619699, 5/11)
- PRKAR1A: Acrodysostosis 1 with or without hormone resistance (OMIM:101800, 1/2); Acrodysostosis (ORPHA:950, frequent)
- FAAP100: Fanconi anemia (ORPHA:84, occasional)
- CCDC39: Primary ciliary dyskinesia (ORPHA:244, occasional)
- KIF15: braddock-carey syndrome 2 (OMIM:619981, 1/1)
- MASP1: 3MC syndrome 1 (OMIM:257920, 5/6); 3MC syndrome (ORPHA:293843, very frequent)
- GAA: Glycogen storage disease due to acid maltase deficiency, infantile onset (ORPHA:308552, occasional); glycogen storage disease II (OMIM:232300)
- ORC4 (origin recognition complex subunit 4): Ear-patella-short stature syndrome (ORPHA:2554, occasional)
- FLT3LG: immunodeficiency 125 (OMIM:620926, 1/1)
- PEPD: Prolidase deficiency (ORPHA:742, very frequent)
- TAF1: intellectual developmental disorder, X-linked, syndromic 33 (OMIM:300966, 5/9); X-linked intellectual disability-global development delay-facial dysmorphism-sacral caudal remnant syndrome (ORPHA:480907, frequent)
- FEM1B: neurodevelopmental disorder with behavioral, ear, and skeletal abnormalities (OMIM:621263, 2/4)
- EP300: Menke-Hennekam Syndrome 2 (OMIM:618333, 1/2); Rubinstein-Taybi syndrome due to CREBBP mutations (OMIM:180849, 2/6)
- DOT1L: Nil-Deshwar neurodevelopmental syndrome (OMIM:621265, 2/7)
- TELO2: TELO2-related intellectual disability-neurodevelopmental disorder (OMIM:616954, 3/6); TELO2-related intellectual disability-neurodevelopmental disorder (ORPHA:488642, frequent)
- PIGT: Intellectual disability-seizures-hypophosphatasia-ophthalmic-skeletal anomalies syndrome (ORPHA:369837, frequent)
- MYH3: Autosomal recessive multiple pterygium syndrome (ORPHA:2990, frequent); contractures, pterygia, and spondylocarpotarsal fusion syndrome 1A (OMIM:178110, very rare); Freeman-Sheldon syndrome (OMIM:193700, 8/27); 2 more
- FUCA1: Fucosidosis (ORPHA:349, very frequent); fucosidosis (OMIM:230000, 1/2)
- SBDS: Shwachman-Diamond syndrome (ORPHA:811, very rare)
- LHX1: 17q12 microdeletion syndrome (ORPHA:261265, occasional)
- OTX2: Leber congenital amaurosis (ORPHA:65, occasional)
- ALG11: ALG11-CDG (ORPHA:280071, frequent)
- EIF4A2: neurodevelopmental disorder with hypotonia and speech delay, with or without seizures (OMIM:620455, 2/2)
- FLRT3: hypogonadotropic hypogonadism 21 with or without anosmia (OMIM:615271)
- SULT2B1: Congenital ichthyosiform erythroderma (ORPHA:79394, frequent)
- MAU2: Cornelia de Lange syndrome 7 (OMIM:621570, 1/17)
- TNRC6B: global developmental delay with speech and behavioral abnormalities (OMIM:619243, 3/17)
- TFAP2A: branchiooculofacial syndrome (OMIM:113620, 5/6)
- DRC4: Primary ciliary dyskinesia (ORPHA:244, occasional)
- MSTO1: mitochondrial myopathy-cerebellar ataxia-pigmentary retinopathy syndrome (OMIM:617675); Mitochondrial myopathy-cerebellar ataxia-pigmentary retinopathy syndrome (ORPHA:502423, frequent)
- PIGS: glycosylphosphatidylinositol biosynthesis defect 18 (OMIM:618143, 2/6)
- BRWD1: Primary ciliary dyskinesia (ORPHA:244, occasional)
- GLB1: mucopolysaccharidosis type 4B (OMIM:253010); GM1 gangliosidosis type 1 (ORPHA:79255, very frequent)
- BRIP1: Fanconi anemia (ORPHA:84, occasional)
- IGBP1: Corpus callosum agenesis-intellectual disability-coloboma-micrognathia syndrome (ORPHA:52055, very frequent)
- CRX: Leber congenital amaurosis (ORPHA:65, occasional)
- ZFP57: Transient neonatal diabetes mellitus (ORPHA:99886, occasional)
- NR2F1: Optic atrophy-intellectual disability syndrome (ORPHA:401777, occasional)
- SOX11: Coffin-Siris syndrome (ORPHA:1465, frequent)
- KCNJ11: Isolated permanent neonatal diabetes mellitus (ORPHA:99885, occasional); Transient neonatal diabetes mellitus (ORPHA:99886, occasional)
- ANKH: craniometaphyseal dysplasia, autosomal dominant (OMIM:123000, 4/5)
- RNU4-2: neurodevelopmental disorder with hypotonia, brain anomalies, distinctive facies, and absent language (OMIM:620851, 9/45)
- TCF12: Non-syndromic bicoronal craniosynostosis (ORPHA:35099, frequent)
- PPP1R15B: microcephaly, short stature, and impaired glucose metabolism 2 (OMIM:616817)
- SEMA3E: CHARGE syndrome (ORPHA:138, very frequent)
- SLC39A8: SLC39A8-CDG (ORPHA:468699, occasional); SLC39A8-CDG (OMIM:616721, occasional)
- IFT172: Bardet-Biedl syndrome (ORPHA:110, occasional)
- BRCA2: Fanconi anemia (ORPHA:84, occasional)
- SNX14: autosomal recessive spinocerebellar ataxia 20 (OMIM:616354, 5/22)
- CHRNG: Autosomal recessive multiple pterygium syndrome (ORPHA:2990, frequent)
- MFN2: multiple symmetric lipomatosis (OMIM:151800, 1/1); Charcot-Marie-Tooth disease, axonal, autosomal recessive, type 2a2b; (OMIM:617087, 2/3); Charcot-Marie-Tooth disease type 2A2 (OMIM:609260, occasional)
- CFTR: Cystic fibrosis (ORPHA:586, very rare)
- NXN: Autosomal recessive Robinow syndrome (ORPHA:1507, frequent)
- GNAS: McCune-Albright syndrome (ORPHA:562, occasional); McCune-Albright syndrome (OMIM:174800)
- CCDC40: Primary ciliary dyskinesia (ORPHA:244, occasional)
- KCNN4: Cystic fibrosis (ORPHA:586, very rare)
- CREBBP: Menke-Hennekam syndrome 1 (OMIM:618332, 13/24); Rubinstein-Taybi syndrome due to CREBBP mutations (OMIM:180849, 2/6); Menke-Hennekam syndrome (ORPHA:592574, frequent)
- PDZD7: hearing loss, autosomal recessive 57 (OMIM:618003, 12/12)
- ATN1 (atrophin 1): congenital hypotonia, epilepsy, developmental delay, and digital anomalies (OMIM:618494)
- EXOSC8: pontocerebellar hypoplasia, type 1C (OMIM:616081, 9/11)
- DSE: Musculocontractural Ehlers-Danlos syndrome (ORPHA:2953, occasional)
- YAP1: coloboma, ocular, with or without hearing impairment, cleft lip/palate, and/or impaired intellectual development (OMIM:120433, 10/11)
- KDSR: Erythrokeratodermia variabilis (ORPHA:317, occasional)
- SUCLA2: mitochondrial DNA depletion syndrome, encephalomyopathic form with methylmalonic aciduria (OMIM:612073, 12/13)
- RMND1: combined oxidative phosphorylation defect type 11 (OMIM:614922)
- SDR9C7: Congenital ichthyosiform erythroderma (ORPHA:79394, frequent)
- DYRK1A: DYRK1A-related intellectual disability syndrome due to 21q22.13q22.2 microdeletion (ORPHA:268261, very rare)
- PPFIBP1: neurodevelopmental disorder with seizures, microcephaly, and brain abnormalities (OMIM:620024, 4/16)
- ZIC1: Non-syndromic bicoronal craniosynostosis (ORPHA:35099, frequent)
- CASK: syndromic X-linked intellectual disability Najm type (OMIM:300749, occasional)
- ENPP1: Generalized arterial calcification of infancy (ORPHA:51608, frequent)
- SIN3A: chromosome 15q24 deletion syndrome (OMIM:613406, 4/13); SIN3-related intellectual disability syndrome due to a point mutation (ORPHA:500166, frequent); 15q24 microdeletion syndrome (ORPHA:94065, occasional)
- SPAG1: Primary ciliary dyskinesia (ORPHA:244, occasional)
- NAGA: Alpha-N-acetylgalactosaminidase deficiency type 2 (ORPHA:79280, frequent); Alpha-N-acetylgalactosaminidase deficiency type 1 (ORPHA:79279, very frequent)
- RNU2-2: developmental and epileptic encephalopathy 119 (OMIM:621304, 1/9)
- DPF2: Coffin-Siris syndrome (ORPHA:1465, frequent); Coffin-Siris syndrome 7 (OMIM:618027, 4/8)
- SNAI2: Waardenburg syndrome type 2 (ORPHA:895, very frequent); Piebaldism (ORPHA:2884, occasional)
- PBX1 (PBX homeobox 1): congenital anomalies of kidney and urinary tract syndrome with or without hearing loss, abnormal ears, or developmental delay (OMIM:617641, 2/5)
- MARS2: spastic ataxia 3 (OMIM:611390, 3/23)
- PRPS1: X-linked Charcot-Marie-Tooth disease type 5 (ORPHA:99014, very frequent); Arts syndrome (OMIM:301835); Charcot-Marie-Tooth disease X-linked recessive 5 (OMIM:311070, 5/5); 1 more
- GUCY2D (guanylate cyclase 2D, retinal): Leber congenital amaurosis (ORPHA:65, occasional)
- FRYL: Pan-Chung-Bellen syndrome (OMIM:621049, 1/1)
- RPL10: intellectual developmental disorder, X-linked, syndromic 35 (OMIM:300998, 2/3)
- CTNNB1: Craniopharyngioma (ORPHA:54595, occasional); Intellectual disability-eye abnormalities-microcephaly-peripheral spasticity syndrome (ORPHA:404473, very rare); Familial exudative vitreoretinopathy (ORPHA:891, occasional)
- MAN2C1: congenital disorder of deglycosylation 2 (OMIM:619775, 1/4)
- ZSWIM7: 46,XX gonadal dysgenesis (ORPHA:243, occasional)
- STAMBP: microcephaly-capillary malformation syndrome (OMIM:614261)
- XRCC2: Fanconi anemia (ORPHA:84, occasional)
- MAF: Ayme-Gripp syndrome (OMIM:601088, 15/15)
- GBA2: Autosomal recessive spastic paraplegia type 46 (ORPHA:320391, occasional); hereditary spastic paraplegia 46 (OMIM:614409, occasional)
- HSD17B10: HSD10 disease, infantile type (ORPHA:391428, occasional)
- NEU1: Congenital sialidosis type 2 (ORPHA:93400, frequent); Juvenile sialidosis type 2 (ORPHA:93399, frequent)
- PDX1: Isolated permanent neonatal diabetes mellitus (ORPHA:99885, occasional)
- MPZ: Charcot-Marie-Tooth disease type 1B (ORPHA:101082, frequent)
- SIN3B: SIN3-related intellectual disability syndrome due to a point mutation (ORPHA:500166, frequent)
- WDPCP: Bardet-Biedl syndrome (ORPHA:110, occasional)
- MICU1: Proximal myopathy with extrapyramidal signs (ORPHA:401768)
- GCK: Isolated permanent neonatal diabetes mellitus (ORPHA:99885, occasional)
- AIPL1: Leber congenital amaurosis (ORPHA:65, occasional)
- KCNC3: Spinocerebellar ataxia type 13 (ORPHA:98768, occasional); spinocerebellar ataxia type 13 (OMIM:605259, occasional)
- TYMS: Dyskeratosis congenita (ORPHA:1775, occasional)
- SNX10: Autosomal recessive malignant osteopetrosis (ORPHA:667, very frequent)
- PPP2R5C: Houge-Janssens syndrome 4 (OMIM:621185, 1/26)
- COG5 (component of oligomeric golgi complex 5): COG5-congenital disorder of glycosylation (OMIM:613612, 2/7)
- CFAP221: Primary ciliary dyskinesia (ORPHA:244, occasional)
- DDX59: orofaciodigital syndrome V (OMIM:174300, 2/3)
- TBCB: neurodevelopmental disorder with behavioral abnormalities and childhood-onset spastic paraplegia (OMIM:621382, 1/1)
- UBB: Submucosal cleft palate (ORPHA:155878, occasional)
- HPS6: Hermansky-Pudlak syndrome 6 (OMIM:614075, 1/4)
- SIX1: BOR syndrome (ORPHA:107, very frequent); Branchiootic syndrome (ORPHA:52429, very frequent)
- VIPAS39: Arthrogryposis-renal dysfunction-cholestasis syndrome (ORPHA:2697, occasional)
- ERCC2: cerebrooculofacioskeletal syndrome 2 (OMIM:610756, 1/1); Xeroderma pigmentosum (ORPHA:910, occasional); Xeroderma pigmentosum-Cockayne syndrome complex (ORPHA:220295, very frequent)
- PEX2: Infantile Refsum disease (ORPHA:772, frequent); peroxisome biogenesis disorder 5A (Zellweger) (OMIM:614866, 1/4)
- HMBS: LEUKOENCEPHALOPATHY, PORPHYRIA-RELATED (OMIM:620711, 1/3)
- TBX4: 17q23.1q23.2 microdeletion syndrome (ORPHA:261279, occasional)
- PEX5: Infantile Refsum disease (ORPHA:772, frequent)
- ANKRD11 (ankyrin repeat domain 11): 16q24.3 microdeletion syndrome (ORPHA:261250, occasional)
- SETBP1: intellectual developmental disorder, autosomal dominant 29 (OMIM:616078, 3/32)
- SOX10: PCWH syndrome (OMIM:609136, 1/3); Waardenburg-Shah syndrome (ORPHA:897, very frequent); Waardenburg syndrome type 2 (ORPHA:895, very frequent)
- PARN: Dyskeratosis congenita (ORPHA:1775, occasional)
- PTPN22: Giant cell arteritis (ORPHA:397, occasional)
- SETD1A: neurodevelopmental disorder with speech impairment and dysmorphic facies (OMIM:619056, 2/15)
- PTH1R: metaphyseal chondrodysplasia, Jansen type (OMIM:156400)
- IMPDH2: Autosomal dominant dopa-responsive dystonia (ORPHA:98808, frequent)
- NDUFB11: Microphthalmia with linear skin defects syndrome (ORPHA:2556, occasional); linear skin defects with multiple congenital anomalies 1 (OMIM:309801, 1/8)
- NR6A1: oculovertebral syndrome (OMIM:621277, 2/3)
- WNT4 (Wnt family member 4): Mayer-Rokitansky-Küster-Hauser syndrome type 2 (ORPHA:2578, occasional)
- SC5D: Lathosterolosis (ORPHA:46059, frequent)
- BMP4: microphthalmia with brain and digit anomalies (OMIM:607932)
- GPC3: Simpson-Golabi-Behmel syndrome type 1 (OMIM:312870)
- XPO1: 2p15p16.1 microdeletion syndrome (ORPHA:261349, occasional)
- CEP290: Bardet-Biedl syndrome (ORPHA:110, occasional); Leber congenital amaurosis (ORPHA:65, occasional)
- ARID1B: Coffin-Siris syndrome (ORPHA:1465, frequent); Coffin-Siris syndrome 1 (OMIM:135900, 1/9)
- BBIP1 (BBSome interacting protein 1): Bardet-Biedl syndrome (ORPHA:110, occasional)
- STX1A: Cystic fibrosis (ORPHA:586, very rare)
- RSPH9: Primary ciliary dyskinesia (ORPHA:244, occasional)
- SHOC2: Noonan syndrome-like disorder with loose anagen hair (ORPHA:2701, occasional)
- ARL6: Bardet-Biedl syndrome 1 (OMIM:209900); Bardet-Biedl syndrome (ORPHA:110, occasional)
- KIF7: acrocallosal syndrome (OMIM:200990, occasional)
- ZSCAN10: otofacial neurodevelopmental syndrome (OMIM:620910, 2/3)
- SMARCE1: Coffin-Siris syndrome (ORPHA:1465, frequent)
- HYMAI: Transient neonatal diabetes mellitus (ORPHA:99886, occasional)
- ISCA1: Multiple mitochondrial dysfunctions syndrome type 5 (ORPHA:569274, frequent)
- GP1BB: 22q11.2 deletion syndrome (ORPHA:567, frequent)
- DNAJC21: bone marrow failure syndrome 3 (OMIM:617052, very rare); Shwachman-Diamond syndrome (ORPHA:811, very rare)
- SUMF1: mucosulfatidosis (OMIM:272200)
- KARS1: DEAFNESS, CONGENITAL, AND ADULT-ONSET PROGRESSIVE LEUKOENCEPHALOPATHY (OMIM:619196, 1/1)
